Set: r5 part of dorsal cochlear nucleus
Species: Mus musculus (genes given as human orthologs)
Database: Harmonizome dataset Allen Brain Atlas Adult Mouse Brain Tissue Gene Expression Profiles
Set type: tissue
Association: gene-tissue associations by differential expression of gene across tissues
Measurement: gene expression by in situ hybridization

High expression (1645):
ARHGEF19, ANKAR, ADGRF3, DAZ2, KIRREL1, NFYA, ELMO3, ENPP2, OCA2, ADGRA3, SYPL1, ACTR6, SNAPC4, CDT1, CDYL, ADGRG4, TAS2R39, GGACT, CARD9, CTNNA1, TAX1BP1, NPAT, ENTPD2, CD164, ADAM2,
CCDC54, FKBP9, F2RL3, PRXL2C, KAZALD1, TARS2, ETFRF1, MIDEAS, LRP5, CCR5, FANCM, FAM234A, FAM120A, CYSLTR1, C5orf52, ATP11A, ZCCHC8, LIM2, SOX13, SLC25A20, NOTCH2, ECM1, TMEM26, RANBP10, LAPTM4A,
HSPA5, CFAP65, ERLIN2, F11R, CST9L, MATN3, NID2, TNFRSF1A, ZNF691, C1orf115, PDGFB, CCDC157, C12orf60, ATAD2B, IGFBP7, MAGEB1, TBC1D1, PCF11, ESPNL, YAE1, BZW2, CKAP2, EPHX1, TMEM147, SOD3,
OR52D1, CCP110, GNG5, CP, ARL3, LYPD3, ECH1, ZUP1, UNC13D, KLHL26, RAP2C, ABCA4, CLTB, RBP1, CFAP263, NELL1, EIF2A, USO1, PRR15, ICOS, LRFN4, NEDD1, NDUFA7, LVRN, PROSER1,
TAX1BP3, CORO2A, FBLN5, CFAP206, SLC35G1, HEPH, EPAS1, CCR3, WDR86, S1PR4, SPRY1, EPHB2, EVI2B, COL8A2, SDF2, ALKBH5, BMP6, SLC12A2, MELTF, TMEM72, LCP1, ATG16L2, CCPG1, C9orf78, NEMP1,
FADS3, TBXAS1, TMEM232, CFAP57, TRPM3, CREB5, NDP, GPR119, KCNE2, GAS6, C8orf82, CCL20, TULP1, TMEM205, MYO7A, IL6, TRPV4, ACE, ZNF764, NAAA, STXBP4, PHLDB2, SORBS3, OTUD6B, XPA,
SPAST, CA14, ACKR4, SPG11, HEMK1, SLC4A5, IGF2BP2, FXYD1, DNAJC19, EPM2A, ZNF217, BUB1, TMEM245, PBXIP1, SLC16A9, SIRT5, LDAF1, TBC1D2B, CEMIP, PRXL2A, ADGRA2, LIAT1, ELK3, SLC24A5, UNC13C,
OTX2, CTNND1, SYTL1, RBM8A, STEAP4, CPXCR1, TP53BP2, UBXN10, COX6B2, AXL, ACADSB, ACAA2, PSAP, IMPG2, NIBAN2, PDIA4, CYB561, IL6ST, TMEM95, FBN1, WLS, LOXL4, TRIM71, HOXD8, EGFL8,
SEMA3B, THYN1, VCAM1, COX7A1, CAB39L, TSPO, CDH17, PRRG3, CLDN2, PLK3, CD74, IQCE, PABIR1, NUP210, GP1BA, POLE2, DDX60, SCX, SLC26A2, PDK4, PRR32, NOL8, PHKB, VPS53, ADGRE1,
PRELP, HOXA9, TSSK3, ADORA2B, ECRG4, SSUH2, REX1BD, ETV2, CENPU, C1QTNF5, ZCCHC4, ADAMTSL5, CLDN1, SSPOP, ZZEF1, RHOT2, INIP, MFRP, PDIA6, LRRC1, ALDH6A1, UPF1, AQP1, SLC29A4, PHPT1,
NCAPD2, DAB2IP, ELOA, MGMT, BRS3, CNOT2, TPCN1, FZD4, SCNN1B, C15orf61, KL, ERCC3, ZNF174, PPP2R1B, FBXW8, EPN3, ARMH1, ESM1, SERPINH1, TRAF2, ENPEP, COLEC12, AQP5, RNF126, DHX40,
EFEMP2, PGPEP1, ALS2CL, NAT2, CA12, TBATA, MNMIP1, EPHX4, FOLR1, CD82, ZSWIM7, H1-2, SLAIN2, BPHL, HPDL, ANKMY1, TRNAU1AP, NDST1, FADS2, MTHFD1L, NUAK2, RNASET2, MOB1B, CFAP91, FKBP14,
CRB2, DCUN1D1, ING3, C1RL, GCM1, MED4, TINAGL1, CAPRIN1, TBC1D9, CYBA, MMP2, PARVA, SCUBE3, EMB, MRPL58, CROT, TMEM98, IBA57, SMPDL3A, CCDC60, PHACTR2, ITGB7, YIPF3, UCP2, MZB1,
PCYT2, R3HCC1L, METTL4, ABHD2, CSNK1G2, F13A1, RDH5, HFE, FETUB, CDH3, CFAP54, HECA, C2orf42, GRB7, RTEL1, SPATC1, WFDC2, STEAP1, BORA, ABRAXAS2, CASS4, CCR9, C5AR1, PSENEN, CCND3,
EZR, HPGD, MTHFR, MIGA1, INPP1, LRRC39, KCNK7, PDS5B, TTR, SLC22A14, TNS4, VASN, LOC100652824, NQO2, FMO5, SLC5A6, ACACB, RAB2B, KIAA1191, ATP5PD, GOSR1, TEX12, ANKIB1, ATRAID, CRTAP,
MCOLN3, IQCF1, PTGDS, F9, MRPL18, CLCA1, DISP1, TMEM237, FKBP7, MIOS, FNDC3B, SLC31A1, STARD13, PTGIR, PLPPR1, MGP, FBXO16, MMUT, STRA6, BCAR3, KPTN, BGN, LSM14A, TCF23, RASGRP4,
MMP14, COL9A3, SLC19A1, EDARADD, EXOSC6, OCLN, C5orf15, AMFR, HIC1, NCR1, RPL18A, ECM2, SLC2A5, MAPK1IP1L, FMO4, UBE2D2, NAALAD2, FRMPD1, ZC3H12B, SMPD1, DAAM2, DRC7, TPT1, SDS, COL4A4,
ARHGDIB, RAB11B, SLC39A12, PPIB, RIBC1, ETS1, S1PR2, ENG, PRRG2, C1QA, ODAD4, UQCR11, NRXN1, PLEKHG2, ALPL, FOXD1, NAF1, BFSP2, MOXD1, MXRA8, KYAT3, MTUS2, CFAP96, ALDH7A1, CPED1,
CAMKMT, CNN3, DCAF4, ARL11, EPX, MRGPRX3, MARCHF8, MPHOSPH10, ARMH3, CEP70, GPR150, TCAIM, DLX5, GM2A, RASSF9, MAPK4, BLVRB, CCDC13, TCN2, MARCHF3, S100A1, DQX1, TAS2R40, CGNL1, SNTA1,
MMS19, GJA8, AMOTL2, MYO1C, PATE2, NUDT9, CNOT8, TMEM100, GSTM5, MPI, MLLT1, PKD2, FOXR2, BAX, SOSTDC1, PSMD10, TMEM108, PAG1, BOLA3, ANKRD33B, ANAPC1, SMYD4, ZNF658, LIF, SLC25A19,
MYO1D, GRK1, ABHD4, HTR2B, MR1, ANXA9, ENTPD5, ARHGEF5, BRD2, LGALS3BP, SYNE2, DPY19L4, LPAR2, SLC13A4, HELB, MAN2B1, BAMBI, SOFU1, NME8, EMP1, CXCR6, ZNF383, XPO4, DCLK1, UBE2F,
ZNF12, UPP1, SYCE3, LYZ, OR11L1, ENPP6, GSTO1, FOXC1, FAP, OLIG2, MS4A1, RAD54L, SLC22A8, OR6K2, NDE1, SYNRG, CCDC63, PCOLCE, SGMS2, S100A3, NPR3, CUL4A, MRPS10, POMC, PIGP,
PREP, BRF1, TIMP3, IGFBP2, FAF1, MRPL1, KANK2, MITD1, MRPS21, GOLGA1, COL8A1, EFEMP1, LKAAEAR1, LAMB2, BCAM, PHF23, PDIA3, ITIH2, CEP85, MRC2, ANXA10, CFLAR, RUSF1, FOXH1, PCK1,
SH2B1, ALPK1, SFRP1, AOX1, ZNF474, FLJ22184, SATB1, POU2F3, MAPK14, GFM2, MRPL17, JHY, DPPA5, ACOX2, CFAP97, SLC27A1, KLHDC8B, MAPK15, ARMC2, MS4A3, CCR1, CLMP, NOL12, CTNNAL1, MYOM2,
GSN, FSTL3, SSH2, IP6K3, ATP4A, IGF2BP3, SSRP1, NWD1, CMTM8, ZFP69, TRPT1, TIE1, MIXL1, AAR2, ERBB3, PRDM9, SLC26A6, PDLIM4, LRIG2, C8B, CCR2, ZNF354C, TRIM6-TRIM34, PYROXD1, ERCC6L,
SLC25A30, STK3, C11orf97, ITGB5, ZBTB48, NCKAP1L, DBT, TEAD1, CYP1A2, TRMT9B, HGFAC, EPCIP, CETN2, GBP7, NME3, COX10, RFX2, NEU1, RCOR1, SLC33A1, SPTA1, NCSTN, DHTKD1, RBM15B, BBS9,
TRIML1, SLC39A13, MORC4, TREML2, TAS2R10, PLXNB2, EDA2R, SLC46A1, MSI1, DTX2, CXCR5, MFAP4, INPPL1, MYBBP1A, LRRC8A, TAS2R14, METTL23, CCR4, DELE1, GPR45, ST13, SLC35B3, CDNF, USP2, PRDX4,
TMEM177, HOXC5, GJC3, NDST2, FGD4, HSF2, RHOG, ALKBH1, SVEP1, CASQ1, PLEKHG6, REG3A, FFAR4, TDRD9, CCDC117, SYVN1, UGT2B7, RBM38, COL1A1, ZNF454, ROBO4, CD48, H2AC25, SH2D4B, HOXB2,
COX6B1, SLC36A3, ITGB8, TMPRSS6, GOLPH3, ELOC, CYP8B1, SPEF1, ID1, NXNL2, FZD9, ZAN, WFIKKN2, SUV39H2, SGK1, PTPRH, LRRK1, LMX1B, TIPIN, PKN3, IZUMO1, GNAT3, OGFOD3, HS3ST1, HSD17B12,
ABCB8, BICC1, SH3BP1, MRGPRF, USP54, GLP2R, TEK, WBP4, MCM8, FZD2, CA2, NAT1, TLK1, NPC2, P2RX7, ACTL7A, TMEM101, PRLR, BMPR1A, ZKSCAN8, CD81, SLC25A17, PDHA1, STK39, PLD2,
STAP2, MRPL13, TRPC7, APOA2, IRF1, IDH3A, ANAPC13, LRRC26, PRPS1L1, ANAPC11, XCR1, SLC6A20, ABCC1, HIP1, FAM110C, OR6B1, CENPF, ACE2, RFC3, ZDHHC9, RNASE6, SELENOP, RAB19, ATOX1, INTS14,
GGH, OR2T1, EMX2, TYW5, REC8, TSTD1, FOXJ1, YRDC, NPHP4, ODAD1, ATP6AP2, ARHGEF2, ALDH2, ADCY10, CDK19, SHMT1, ADGRF2P, CCN5, GLTP, ID3, PRPF4, POLR3E, SMAD7, LPAR3, CTNNB1,
STXBP3, CAT, DGKK, AK8, PIK3CG, ADA, TKTL1, TAT, PRAM1, ZDHHC5, ITIH5, CCDC80, GLDN, CCR6, TMEM39B, HMGCS2, NAGPA, OSBP, PSMD12, MED27, OR51S1, ZNF488, ACY3, TMEM222, CYP2U1,
TIRAP, GJA3, CLEC14A, SPARC, XKR8, COL1A2, PTGFR, RASIP1, GPN2, SULF1, SLC31A2, BDKRB1, GUCA2A, SSTR3, SLC16A4, ALOX5AP, NFAT5, MACROH2A2, TERT, KRT18, PIGF, OXLD1, TBC1D7, MSX1, UACA,
EIF2S3, PLIN4, HNRNPA2B1, PICALM, DTX1, TXLNA, RSPO4, DHX38, MED23, NELFE, EVC2, SLC75A1, POMGNT1, CEP128, GATAD2A, UBE2A, ATAD2, NUDT12, LOC152586, SH2D1A, PLTP, KIF9, CNPY1, PPFIBP2, ARF4,
RBM47, KPLCE, GFPT2, CST3, CCNG1, SAXO2, SOD1, UBL5, LNX2, GPR174, MEP1B, ICMT, SREBF1, DAD1, PTH1R, PLSCR4, DUSP13B, ATP2C1, MEX3A, RBMX, IQUB, PHLDB1, TALDO1, TMC5, CLEC6A,
HTR2C, OSGIN1, SLC39A4, GLUL, NAALADL2, SOAT1, MTA3, DYNLRB2, DNAJB4, OTUD4, GTF2E2, BDH2, SIK2, TMCO5A, DIPK1C, CD300E, EDAR, TNR, SLCO4A1, FBXO5, TNS1, CCNO, TSSK1B, TMEM208, STK4,
TOR3A, MROH7, DNAI4, EFCAB14, KLK7, FBRS, CTSC, WWC2, AGA, LOC81691, HIGD1B, UVRAG, CNNM3, ST6GALNAC2, PP2D1, STX19, TRAM1, KCNJ13, DHRS7, CYP4F22, H1-8, AKAP13, GLIPR1L2, CBLC, LCA5L,
MPP7, SCYL1, AAAS, PRSS33, RNF207, POC1A, IL1A, DNM1, TIMD4, DDAH2, WDSUB1, REXO2, CDKAL1, PITX3, HIPK3, GDF7, VPS9D1, MED12, SHBG, PCGF5, DDX3Y, ARHGEF12, ARID5A, TCP11X2, TMBIM1,
DUSP29, ATP1A4, SPACA9, TEX46, STAC2, RPS10, STK32A, NFE2L1, COL4A6, ESS2, RIPK1, MIPOL1, SSH1, CCDC85A, VAMP8, TICAM1, SF3A1, THBS1, ERAP1, HBP1, PRPS2, FBN2, ESAM, OGDH, PLEKHG3,
SIGLEC1, PRKD3, C8orf74, PHGDH, GAS2, AGPS, LYSMD3, TAF6, FRRS1, KLC3, FAM78A, ADCK2, TSEN54, ARHGAP25, RASSF8, ATL3, TGS1, TFB1M, CHID1, S1PR3, IL9R, SLC28A1, PSMD4, ZFP36L1, COL4A5,
CES3, RAPGEF3, TADA2A, RIN3, SMARCA2, CBLB, MRPL27, CREB3L2, FBXW10, NCKAP5, CYTL1, PTPRB, ARPC1B, GCM2, SCYL2, TFAM, CSRNP2, CILK1, CHCT1, DDIT4, NRM, TPP1, HADH, ADAM29, FABP2,
EFS, HS1BP3, TNFRSF12A, KRT7, SDR9C7, KLHDC7A, SUCLG2, HDAC1, TXNL4B, ASCC2, GPR68, TBC1D10A, NKAPL, RLBP1, GPR176, TSACC, KAT2B, ADRB2, ITPK1, PLA2G10, SLC43A1, INTS1, FBLN1, KIF16B, APP,
CKB, RASSF7, CDC34, TSPAN9, FRAT2, LYAR, FBXO6, ARL13A, ATP7A, TTC21A, ZBTB35, MICU3, PIEZO2, MAPKAPK2, RAI2, FAM110D, RHOBTB3, ZNHIT6, KIF1C, CNOT1, VWA3A, LSMEM1, FST, BANF1, BBOF1,
MPPED2, RHOD, PSD2, RFC2, RASA4, TUSC1, OR52J3, C18orf54, LTBP3, H2BC10, F5, SH3BP5, CMTM5, UNC119B, CD6, IKBIP, CARNS1, TIMM44, UBAP1, CWC22, GCA, SCARF1, TBXA2R, LRG1, VGLL4,
NACA, TK1, CFB, N4BP3, NRTN, PIK3R6, PLAGL1, ZNF780A, EPPK1, OOEP, FRMD4A, CCHCR1, PPP1R1B, STRIP1, THEM5, NAALADL1, ZFP28, PDGFA, STX18, DHX29, COIL, SH3D19, DHX34, CTDSPL, TAP1,
ZBTB26, LRRC32, RINL, TRIM3, TOB1, STIL, PKHD1, CDKN3, NHS, PAFAH2, SMCR8, TNS3, HGH1, SLC9A5, SPAG16, ZFP36L2, OSR1, GABRA6, ATP6V0A4, TOP3B, RMI1, TSG101, MAFB, CCNI, CRYBG2,
CIMIP6, NGDN, GEMIN6, HP, MXD3, BCO1, MLF1, APOM, RPGRIP1, COMMD5, CFH, ZNF175, ZNF267, DNAH10, MAD2L2, TCP11L1, WDR43, FLI1, RAB3IL1, MCTS1, ACSM2A, ECE1, CLIC6, SON, CYSRT1,
NEMP2, CCL13, HNRNPF, JPT2, CLRN1, CD79A, PCGF1, S100A8, TMEM154, F2RL1, MYH4, MRPL49, MOCS3, TNFSF12, PIR, RNF167, ATP6V1B1, DENND4C, COL11A1, CHD9, DENND10, COL27A1, INSR, CALR, FUCA1,
GPRC5C, LILRB3, LEPR, DRAM2, CFAP53, KIF5B, DNM3, TMEM52, KLF3, CEP295NL, USP35, LPAR4, TUBE1, GUSB, TNMD, TSPYL5, SCAMP4, H2AJ, CALML4, TNS2, FNDC8, ACAD8, FAM241B, SEC11C, TNFSF13,
EIF2B4, MORC1, B2M, TBCD, ACTA2, PHF21A, FGB, TMEM258, CTSA, OSBPL11, MYOD1, PARP2, LOC100129520, P4HA2, LARP7, ADAMTS4, TCAP, ZNF580, TRIR, VKORC1, CDHR1, ANGPT2, STK11, ABCD4, SCPEP1,
MPPE1, LRWD1, C3orf62, PAX9, PIWIL4, ZNF717, GATA4, GARRE1, ETNK2, IL21, FREM1, CLIC3, TDRD5, CNST, DTNA, HMX2, DRC9, STK32B, METRN, P4HB, TPH1, NHEJ1, PIPOX, CLEC4D, IGFBP6,
IL22RA1, PDGFRB, ADGRG3, AGPAT2, METRNL, ELOVL7, PDLIM2, SULT1C2, EIF3G, CIDEB, TMEM106C, PPARG, SERINC2, CNOT4, KDM5C, ANKRD60, PGLS, SVBP, CD226, RGMB, HABP2, CTLA4, ADORA1, FNTB, TAF1C,
NEK6, ANKS1A, SLC16A1, ARAP1, PRRG4, DYNC2LI1, FCMR, RGS1, IL13, APOOL, CENPN, TNFRSF17, GNAS, SGK2, TLR1, ROM1, MEF2B, ZNF317, ST6GALNAC4, STIM1, FCGRT, SPATA18, FAHD1, PROZ, AQP4,
NFE2, DCST1, COMMD7, C2orf68, DTYMK, TRIM17, ENTR1, CENPH, TEX47, RCC1L, MRPS11, NNMT, MOV10, OSM, LPXN, PCIF1, TXN, COL5A3, GLUD1, ACBD5, WDR36, BLNK, DNAJC1, PROCR, BNIP1,
FGD2, ISY1-RAB43, DNAH7, NEU4, F11, SEPTIN9, RABEP2, PDPN, AK3, MYH14, PIDD1, SPRYD4, C2orf76, FOXI2, CFD, C16orf90, LAG3, APOE, AP5B1, FSAF1, DSG1, RILP, CLEC16A, KDM8, C1orf21,
ZNF438, BRPF1, ABCG8, ZDHHC23, DNAAF2, H2BC4, BCL2L15, NHLRC2, DVL2, PKD2L1, YBX3, PSAT1, IMPA2, RHBDF2, SUMO3, SFT2D2, CYB5R1, OR4D5, EXO5, HSPG2, CCL2, P2RY13, CCDC25, SLC20A2, RNF217,
SLC4A2, CFAP44, NFATC1, DCTPP1, ENAM, CNTFR, STON1, TAAR2, ZNF559-ZNF177, UBE2T, COL15A1, SLC16A8, ACADS, LPAR5, SSTR5, PIN1, USH1C, CHCHD6, CUL3, TAF4B, CYYR1, CASP9, OLFML1, DEPP1, INCENP,
OR4D6, GCKR, PAICS, RYR1, SLC16A11, ANKRD23, TBC1D12, CRTC3, RCBTB1, GRIN2C, OR51B6, HIGD2A, GUCA1B, TLR7, CDK5RAP2, COL4A1, A2M, ACO2, HNRNPH2, CPN1, CHLSN, INO80C, KLK8, KIRREL3, CD22,
CXCL12, ICAM2, RPL28, IRGM, ITPRIPL1, LPCAT2, CPNE2, PUS3, NEK2, EEF1AKMT2, SLC9B2, CA7, PHKG1, PEX10, PCTP, WDR5B, SMC1B, CEP72, INO80, SFRP2, CKM, KRT5, AHCYL1, NUFIP1, TRAF5,
IFT88, GTPBP1, CPS1, CCDC174, C16orf46, F2, CDK6, RPA3, ADAMTS1, FBXW9, PPIG, CHCHD10, ACOT12, MAVS, AOAH, ARHGAP33, ACSS3, SMC3, DENND2B, GFAP, GXYLT1, RNF13, SPAG7, CLHC1, ANKRD13C,
LOC646862, C3orf38, GCC2, CFAP74, RMND1, IGFBPL1, FOXP3, PRSS22, ZC3H7B, WASHC1, MUC13, GRXCR2, APAF1, FBXO46, MYH11, PIGM, IFT52, G3BP1, TSPAN8, TMED9, ZHX2, KCNJ14, MYL9, BST1, SUSD6,
KMT2A, ERBIN, DSP, MYO1H, CASKIN2, ACADVL, CLDN6, SDF2L1, SBSN, PKN2, PGGT1B, MTUS1, ABHD3, PLBD1, SOS2, CYP27A1, HADHB, GPAM, FGF9, TMEM181, MED26, NOL11, CHRAC1, ZIC1, MCCC1,
SNRNP40, HOMER3, TSPAN33, ACVR1, ZHX1, C5orf34, SLC25A31, ZMYND10, CFAP298, SLC26A11, WDR54, CDKN1A, GRID2, MED13, HSP90B1, TAS2R41, CDC42BPG, ST8SIA6, CHST14, HPS4, COBLL1, LURAP1, AIFM3, SLC12A4, ASB11,
THSD7A, GCK, ASIC1, RNH1, DIDO1, KANK3, ACER2, EIF4A3, ABHD5, UCP3, MAN1A1, SLC25A13, NYX, BLTP2, MNS1, HIF3A, FHIP1A, HAX1, RPS27L, DNAJC3, SETD7, PLA2G7, KIF13B, CHGB, MSH4,
NME7, RARRES2, CSRNP1, ELAVL1, RFTN1, SPMIP8, CFL1, FSHB, MRPS24, DUSP5, H1-6, CAVIN2, ZFYVE1, VARS2, PNKP, CTSV, AEBP1, ZNF473, INHBC, PIP5K1B
